# regulation of endothelial cell differentiation

Organism: Homo sapiens
Source: Harmonizome dataset GO Biological Process Annotations 2023
Set type: biological process
Association: gene-biological process associations from curated gene annotations
Measurement: association by literature curation

Any process that modulates the frequency, rate or extent of endothelial cell differentiation. (Gene Ontology, GO_0045601)

Genes (9):
- TMEM100 (transmembrane protein 100)
- APOLD1 (apolipoprotein L domain containing 1)
- BTG1 (BTG anti-proliferation factor 1)
- VEZF1 (vascular endothelial zinc finger 1)
- NOTCH4 (notch receptor 4)
- ZEB1 (zinc finger E-box binding homeobox 1)
- CEACAM1 (CEA cell adhesion molecule 1)
- SORD (sorbitol dehydrogenase)
- ATOH8 (atonal bHLH transcription factor 8)

Link: http://amigo.geneontology.org/amigo/term/GO_0045601
